Organism: Rattus norvegicus
Source: miEAA, GO Annotations indirect mature

microRNAs (10):
- rno-miR-290
- rno-miR-34a-3p
- rno-miR-200a-3p
- rno-miR-195-5p
- rno-miR-101a-3p
- rno-miR-338-3p
- rno-miR-125a-5p
- rno-miR-664-3p
- rno-miR-29b-3p
- rno-miR-132-3p

microRNA set: extracellular matrix organization (GO:0030198)
